kinase activity (GO:0016301)
Danio rerio, FishEnrichr library GO Molecular Function 2018

Set type: genes annotated to a Gene Ontology molecular function

Genes (124):
- glyctk (glycerate kinase)
- fcsk (fucose kinase)
- eif2ak1 (eukaryotic translation initiation factor 2 alpha kinase 1)
- si:ch211-1i11
- uck2b (uridine-cytidine kinase 2b)
- ccno (cyclin O)
- si:ch211-132b12
- pdxka (pyridoxal (pyridoxine, vitamin B6) kinase a)
- pgk1 (phosphoglycerate kinase 1)
- peak1 (pseudopodium-enriched atypical kinase 1)
- eif2ak2 (eukaryotic translation initiation factor 2-alpha kinase 2)
- smg1 (SMG1 nonsense mediated mRNA decay associated PI3K related kinase)
- pik3cg (phosphatidylinositol-4,5-bisphosphate 3-kinase, catalytic subunit gamma)
- hykk.2 (hydroxylysine kinase, tandem duplicate 2)
- galk1 (galactokinase 1)
- cdk10 (cyclin dependent kinase 10)
- ppip5k1a (diphosphoinositol pentakisphosphate kinase 1a)
- pik3c2g (phosphatidylinositol-4-phosphate 3-kinase catalytic subunit type 2 gamma)
- ccnd1 (cyclin D1)
- bub1 (BUB1 mitotic checkpoint serine/threonine kinase)
- pink1 (PTEN induced kinase 1)
- rfk (riboflavin kinase)
- pdxkb (pyridoxal (pyridoxine, vitamin B6) kinase b)
- papss2b (3'-phosphoadenosine 5'-phosphosulfate synthase 2b)
- stk3 (serine/threonine kinase 3 (STE20 homolog, yeast))
- pip5k1aa (phosphatidylinositol-4-phosphate 5-kinase, type I, alpha, a)
- fn3krp (fructosamine 3 kinase related protein)
- dapk3 (death associated protein kinase 3)
- pi4kaa (phosphatidylinositol 4-kinase, catalytic, alpha a)
- camk2b1 (calcium/calmodulin dependent protein kinase II beta 1)
- pi4kb (phosphatidylinositol 4-kinase, catalytic, beta)
- prpf4bb (pre-mRNA processing factor 4Bb)
- ppip5k2 (diphosphoinositol pentakisphosphate kinase 2)
- ccnj (cyclin J)
- pik3c2a (phosphatidylinositol-4-phosphate 3-kinase, catalytic subunit type 2 alpha)
- wee2 (WEE2 oocyte meiosis inhibiting kinase)
- atr (ATR checkpoint kinase)
- ccnb1 (cyclin B1)
- ccne1 (cyclin E1)
- ckbb (creatine kinase, brain b)
- pik3c2b (phosphatidylinositol-4-phosphate 3-kinase, catalytic subunit type 2 beta)
- dcakd (dephospho-CoA kinase domain containing)
- riok2 (RIO kinase 2 (yeast))
- bsk146 (brain specific kinase 146)
- pik3cd (phosphatidylinositol-4,5-bisphosphate 3-kinase, catalytic subunit delta)
- mtor (mechanistic target of rapamycin kinase)
- mapkapk2a (MAPK activated protein kinase 2a)
- papss1 (3'-phosphoadenosine 5'-phosphosulfate synthase 1)
- zgc:172295 (zgc:172295)
- ccnf (cyclin F)
- coasy (Coenzyme A synthase)
- coq8aa (coenzyme Q8A, genome duplicate a)
- stk35 (serine/threonine kinase 35)
- uckl1b (uridine-cytidine kinase 1-like 1b)
- cdkl1 (cyclin dependent kinase like 1 (CDC2 related kinase))
- pkz (protein kinase containing Z-DNA binding domains)
- ccnd2a (cyclin D2, a)
- si:rp71-17i16
- csnk1a1 (casein kinase 1, alpha 1)
- ccne2 (cyclin E2)
- ccnd3 (cyclin D3)
- nags (N-acetylglutamate synthase)
- papss2a (3'-phosphoadenosine 5'-phosphosulfate synthase 2a)
- pik3c3 (phosphatidylinositol 3-kinase, catalytic subunit type 3)
- eif2ak3 (eukaryotic translation initiation factor 2 alpha kinase 3)
- pdik1l (PDLIM1 interacting kinase 1 like)
- zgc:158659 (zgc:158659)
- atm (ATM serine/threonine kinase)
- gkup (glucuronokinase with putative uridyl pyrophosphorylase)
- uck2a (uridine-cytidine kinase 2a)
- spega (striated muscle enriched protein kinase a)
- map3k15 (mitogen-activated protein kinase kinase kinase 15)
- lrrc1 (leucine rich repeat containing 1)
- mibp (muscle-specific beta 1 integrin binding protein)
- dclk2a (doublecortin like kinase 2a)
- camk4 (calcium/calmodulin dependent protein kinase IV)
- pik3cb (phosphatidylinositol-4,5-bisphosphate 3-kinase, catalytic subunit beta)
- sephs1 (selenophosphate synthetase 1)
- obscna (obscurin, cytoskeletal calmodulin and titin-interacting RhoGEF a)
- mvk (mevalonate kinase)
- ccnjl (cyclin J like)
- uckl1a (uridine-cytidine kinase 1-like 1a)
- ccnb2 (cyclin B2)
- mibp2 (muscle-specific beta 1 integrin binding protein 2)
- pik3ca (phosphatidylinositol-4,5-bisphosphate 3-kinase, catalytic subunit alpha)
- ilk (integrin linked kinase)
- pomk (protein O-mannose kinase)
- nmrk1 (nicotinamide riboside kinase 1)
- pmvk (phosphomevalonate kinase)
- ccni (cyclin I)
- ccna2 (cyclin A2)
- prkdc (protein kinase, DNA-activated, catalytic subunit)
- map3k5 (mitogen-activated protein kinase kinase kinase 5)
- galk2 (galactokinase 2)
- pkmyt1 (protein kinase, membrane associated tyrosine/threonine 1)
- ppip5k1b (diphosphoinositol pentakisphosphate kinase 1b)
- si:ch211-243j20
- tkfc (triokinase/FMN cyclase)
- si:dkey-36g24
- prpf4ba (pre-mRNA processing factor 4Ba)
- ccnd2b (cyclin D2, b)
- ccna1 (cyclin A1)
- ippk (inositol-pentakisphosphate 2-kinase)
- ccni2 (cyclin I family, member 2)
- si:ch211-152f23
- ccng1 (cyclin G1)
- uprt (uracil phosphoribosyltransferase (FUR1) homolog (S. cerevisiae))
- fyna (FYN proto-oncogene, Src family tyrosine kinase a)
- bub1bb (BUB1 mitotic checkpoint serine/threonine kinase Bb)
- bub1ba (BUB1 mitotic checkpoint serine/threonine kinase Ba)
- grk3 (G protein-coupled receptor kinase 3)
- sephs3 (selenophosphate synthetase 3)
- erbb3b (erb-b2 receptor tyrosine kinase 3b)
- pi4kab (phosphatidylinositol 4-kinase, catalytic, alpha b)
- shpk (sedoheptulokinase)
- rbks (ribokinase)
- trrap (transformation/transcription domain-associated protein)
- stk35l (serine/threonine kinase 35, like)
- dolk (dolichol kinase)
- ccnb3 (cyclin B3)
- ccng2 (cyclin G2)
- si:ch211-63o20
- gk5 (glycerol kinase 5)
- coq8b (coenzyme Q8B)
